regulation of atrial cardiac muscle cell membrane depolarization (GO:0060371)
Mus musculus, miEAA, GO Annotations mature

microRNAs (1):
mmu-miR-26a-5p
